Organism: Homo sapiens
Source: Enrichr library Jensen TISSUES
Set type: genes or proteins expressed in a tissue or cell type
Resource: http://tissues.jensenlab.org/

Genes (9):
- APH1A (aph-1A gamma-secretase subunit)
- XK (X-linked Kx blood group antigen, Kell and VPS13A binding protein)
- ATP5MC1 (ATP synthase membrane subunit c locus 1)
- ATP5MC2 (ATP synthase membrane subunit c locus 2)
- FBF1 (Fas binding factor 1)
- VIP (vasoactive intestinal peptide)
- AVP (arginine vasopressin)
- ATP5MC3 (ATP synthase membrane subunit c locus 3)
- ATP11A (ATPase phospholipid transporting 11A)

Gene list: Salt_gland
